diterpenoid metabolic process
Homo sapiens, Harmonizome dataset GO Biological Process Annotations 2015

The chemical reactions and pathways involving diterpenoid compounds, terpenoids with four isoprene units. (Gene Ontology, GO_0016101)

Link: http://amigo.geneontology.org/amigo/term/GO:0016101
Set type: biological process

Genes (84):
LPL, LRP1, DHRS3, UGT1A1, GPC1, HSPG2, APOA2, RLBP1, LRP8, CYP26B1, GPC6, LRAT, APOB, CYP1B1, STRA6, UGT1A8, RDH8, AKR1C3, CLPS, UGT1A3, ALDH3A2, BCO1, AKR1C1, PLB1, DGAT1,
APOC3, PNLIP, ALDH1A3, CYP1A1, APOA1, RDH10, OPN1SW, LDLR, GPC5, EGFR, PPARD, SDC2, RARRES2, AKR1C4, PDE3A, RDH12, APOE, UGT1A7, DHRS9, ADH7, RBP2, RPE65, AKR1B10, DGAT2, ALDH8A1,
APOC2, UGT1A9, PECR, BCO2, RHO, ABCA4, ADH5, RDH11, AGRN, ALDH1A2, GPC2, LRP2, GPC3, ADH4, SDR16C5, RBP1, RETSAT, RBP3, RBP4, NAPEPLD, STAR, CRH, CRABP2, SDC4, RDH5,
SDC1, TTR, ALDH1A1, CYP26A1, SDC3, SCPEP1, AWAT2, CYP26C1, GPC4
